GATA1 (part 1 of 2)
Homo sapiens, Harmonizome dataset ChEA Transcription Factor Targets

GATA binding protein 1 (globin transcription factor 1). This gene encodes a protein which belongs to the GATA family of transcription factors. The protein plays an important role in erythroid development by regulating the switch of fetal hemoglobin to adult hemoglobin. Mutations in this gene have been associated with X-linked dyserythropoietic anemia and thrombocytopenia. [provided by RefSeq, Jul 2008] (NCBI Entrez Gene Database, 2623)

Link: http://www.ncbi.nlm.nih.gov/gene/2623
Set type: transcription factor
Association: target gene-transcription factor associations from low-throughput or high-throughput transcription factor functional studies
Measurement: association by data aggregation

Genes (4239):
FABP6, CDC42EP2, CISH, PLEKHG5, NCKAP5, STIP1, LOC90246, MFSD12, ABLIM1, SLC5A3, NCOA4, PPP1R10, SRCAP, EWSR1, ZNF79, CFAP161, MED17, RNF31, RSBN1L, CHCHD6, TANC1, FNTB, HTRA2, KCNK16, TBC1D13,
TRMT44, ZNF74, PRKCA, C20orf202, MPHOSPH9, CDKAL1, RNF181, HMGCS1, SDHAF3, C5orf15, DAB2, VPS25, TPH2, PER3, LRRC43, NETO2, SPTY2D1, PCSK6, SPIN1, FLT1, LOC100131496, DUSP8, LGALS3BP, CYP4F2, ZSCAN31,
COX4I2, HK2, PAK4, SKA1, FRMPD1, NOA1, SLC9A9, POLA2, BCL11A, ZCCHC14, ECM1, ZBTB20, SPACA9, MINPP1, MAD1L1, HSD17B12, PRUNE2, TSNAXIP1, ZMYND8, CDC16, FAM110A, TIE1, DDX23, ADAMTSL5, IL2,
CHD6, ATG9B, PPFIA3, PGLYRP4, BMF, LINC00323, N4BP1, SYTL2, CASP7, MIR548C, MYD88, OSCP1, DOK2, SRP68, TMEM131, EEIG1, CAPZA1, GPN3, TAGAP, BTN3A2, SLC1A5, TNS1, PDCD11, FCF1, PCDH9,
WNT3, ITM2A, DRC7, CNKSR3, NCOA2, MRPS24, LCP2, SPEF1, NUDCD3, CSNK1A1, KRT19, GAMT, TBL1X, CDH19, PCNX2, GMPR, CRIP2, TRA2B, SCUBE2, AGPAT5, GPAT3, MGARP, HELQ, CLCN5, CARM1,
EXOSC1, OXSR1, ST8SIA1, TMEM123, FAT3, ACOXL, YIPF2, CCDC63, SAA4, TK1, FDPS, XPO7, SOX13, SRP72, SUMO3, IL6ST, SEC23A, MTRFR, MTR, TENM4, PPFIA2, ARHGAP28, HLX, GNPDA1, PADI3,
C2CD4B, PLSCR1, CANT1, MICAL2, CABCOCO1, FAM32A, VCF1, ATXN7, PLEKHA3, TMEM86B, GNAQ, NCOA3, MCL1, ATP9B, STX1B, CD47, ZNF652, PAIP2B, VDAC2, PRKG1, LANCL1, RAB4A, SLC49A4, ERCC1, CCDC6,
ASH2L, TAPBP, ILDR2, EXOC7, PIRT, SMYD1, FGF6, HBB, CASQ1, ACTL6B, KLF7, DHRS9, SF3A2, PHYH, CHL1, EMG1, GBP5, CAPN2, NMT2, MNMIP1, RNF43, ZCCHC7, TMBIM1, GSE1, ZBTB38,
PAQR9, CMPK2, INSIG1, PIGL, GATA2, PDE4A, MVB12B, LTB4R2, FCHSD2, GRB10, PPM1D, PLG, SDSL, OAZ1, PRKCB, FBXL9P, ADCY7, DYSF, TRANK1, NFKB2, CAPN14, DKK1, PPM1H, PVT1, AS3MT,
BNIPL, CCR1, HDLBP, EIPR1, CHEK2, ARHGEF2, JAK2, SNAI3, GRIN3A, FER1L6, MGAT5, RAB30, PTK2, MB, TMEM9B, RALB, CHM, TOR1B, VSTM1, COP1, CHST1, CD109, HARBI1, GAS2L1, SLC39A6,
AFF1, CSF2RB, MTFP1, AMBRA1, LRRC8D, DNMT1, HACE1, SRGAP2, SPI1, TMEM145, MAP1LC3B2, CLIP1, C1orf52, HECTD4, ELMO1, CCDC91, DLD, ZDHHC5, TOPBP1, TCF20, MRPS21, FAM241A, ABHD6, ATP1A1-AS1, PTPRE,
GALK2, OXR1, EZH1, NTNG2, TOP1, RBPMS, SLIT3, TGFBR3, TREML4, TNFAIP3, TEDC2, ZNF335, MAP3K1, RTL3, ATF1, SPTLC1, ZNF669, PTK7, MAP3K6, PLEKHO1, ZNF687, ANKRD9, RAD52, OLFML3, CNTNAP1,
TFRC, GRIK1-AS2, SNHG20, SH3KBP1, KAT6A, SPINK4, SAMSN1, FARP2, RNF182, LOC145474, NBEAP1, ZNF784, FAM194C, GHR, CHSY1, DPM3, PTGDR, SLC26A9, BIRC6, ZBTB17, HPGD, MIR553, LIPT1, CCND3, CXADRP2,
ALK, FMO5, THAP3, LOC100130691, BCL2L13, PLPP1, SNTG1, ALDH7A1, PLXNC1, IL1RAP, IFNGR1, RHOH, PPP2R1A, EGLN3, P2RX3, BPIFB4, GABPB2, CCR3, NFKBIZ, MYOM1, ZNF141, MAPK6, ITGA6, CD63, CACNG6,
FRYL, GADD45A, FBXO25, EIF3A, ANKRD30BL, MIR145, GFPT2, SLC8A3, PSAP, ERRFI1, SCN9A, SLC6A12, DUSP23, PGBD2, WDR37, LEPROT, TBX1, GRK6, KLHL35, BMPER, CMAS, RABGAP1L, SMTNL1, CSF2, BAK1,
TBL2, WAS, LOC152225, PDCL3, LDLRAD4, SAXO6, NAF1, WDR70, GNA12, ADCY2, IDH1, MED12L, OXNAD1, SLC46A3, AP1M1, MGST2, FAM163A, HEXIM2, FKBPL, DOCK5, GBP6, SLC38A10, MBOAT1, ETFDH, SIRAL2,
FAM222A, IFT20, ERN1, WDR20, HAPSTR1, AP1S3, BAALC, GATA1, SCFD2, MAPKAPK2, ORAI3, FAM234A, LOC645752, OPTC, ST3GAL5, IGSF3, C5AR2, ZNF846, BTRC, STK10, SRP14, ESPN, SLC1A2, IRF2BP2, RERE,
FOXJ3, TXNIP, INMT, SDK2, C2CD2L, FBLN7, KANK2, S100A4, ZBTB43, RAB11FIP1, AFMID, B4GALT1, PHLPP1, MAP3K9, ABI3, METTL6, UCA1, KCNQ5, EPHB3, NDUFAF5, NUP153, KDELR2, CEP135, FAM81A, H2AC15,
OARD1, RNF115, ARB2A, RBM45, DDX1, CIART, POLR2G, CCT5, AIMP2, OSBPL8, ARRB1, FAM149A, WNT3A, FECH, PSMC3, C1orf56, ATRN, KRT9, FOXN3, GET4, NT5DC4, PGC, ODAD4, TRHR, ST3GAL1,
EXOG, KEL, RILP, ACOX3, SPTB, PAF1, KCNH2, FOXN2, MAFK, DOCK9, ZKSCAN7, PDCD1, EHF, ENDOD1, IGF1R, PLXNA4, JARID2, HS2ST1, ABCC3, MLLT3, NRXN3, RBMS3, CCDC88B, SNORA28, TDH,
PXYLP1, PADI1, PPM1L, IRS1, MILR1, ATP6V0A1, CFDP1, SH3PXD2A, NR3C2, SLC14A2, C1orf216, GFAP, PAX7, MUC1, KNDC1, CCDC174, RCL1, MLXIPL, PPP1R3B, TG, SLC45A4, PLEKHF2, C1orf21, LRBA, SF3B5,
C21orf91, UBA7, NDEL1, RUNDC3A, ODF1, IFIH1, NFYB, ZNF77, ID3, PLCE1, MINDY3, DPYSL5, ATCAY, FAM30A, ATL2, ART4, UQCR10, TRIM62, CTDP1, RPUSD2, MGAT3, BBS9, TGM2, DNM3, ANGEL1,
RAB3IL1, SLC1A3, LGALS1, EXTL1, PLSCR5, RCSD1, ZNF414, STRN4, GNAL, TMEM130, LEF1, MTHFR, DOP1B, HOXB2, TAS2R41, METTL15, NTN4, NSUN4, BNIP2, PEG10, ZFYVE27, CLASP2, ALAD, LRRC37A, CTPS1,
PIBF1, CD244, CKS2, MEPCE, GP9, TLE6, EPB41L3, TUBB3, ALKBH8, TMEM91, AQP9, TYW5, SLC12A9, CALHM2, GCHFR, SSC5D, CHRM3, BCL2, EPB42, CSNK1E, SP1, FGD4, PIAS3, ANKRD2, SLC25A28,
CDCA4, CAPZA2, NECAP2, TMEM222, KLF11, EPHB4, SCHIP1, B4GALT5, CIC, FSIP1, THEM4, CD83, SLC19A1, NFE2L3, HPS1, CAT, ARHGEF7, PARP14, DRC4, MIMS2, VPS13C, FCGR1A, RNASE7, ZFAND6, SH2D4B,
FBXO34, CKAP5, USP21, SAMM50, STAC2, HIVEP1, PHGDH, SLC25A23, CTNND1, ZEB2, NFASC, MAPKAPK3, SLC11A2, ZNF446, WDR75, DENND4A, THOC1, MSS51, TMEM131L, BRSK1, PCDH7, CYB561, GABRG3, KLF4, TRIM47,
FAM53B, EFHB, IGFBP6, MIR192, KSR2, BSN, HIGD1C, EMILIN2, CTSS, GRHPR, SLC5A2, ATAD5, DNASE1L3, LRRC47, ELOF1, RNF213, FAM171A1, MACROH2A1, UCHL5, IFT81, CDCA3, TRIO, MIR3667HG, ALG2, ZFAND3,
MST1, QSOX2, SPRY1, ZNF254, SSH1, NIPSNAP3A, ITSN2, SFSWAP, CCM2, IRS4, SPTAN1, SPAG17, COX5A, KCNH6, FNDC9, AP2B1, PDE4D, LPCAT1, VPS13D, NENF, GFRA1, TIFAB, SLA, CTSD, NDST1,
GATA6, EIF2S2, AFTPH, TAF1C, MOB1B, PTCRA, COL5A3, CLU, DAPK2, FIBCD1, LOC90834, BMERB1, TOM1L1, EIF4ENIF1, GOLGA7, MUC2, INPP5D, LYSMD1, ROPN1L, CSMD3, TRAF4, CEP250, UROD, PANX1, IARS1,
MYO18A, MDGA1, ZNF709, DUSP5, LACRT, HIC1, FGGY, FAXDC2, QTRT1, P4HA1, YEATS2, NQO2, ITGA9, INKA2, PCIF1, NDUFAF4, HMGXB4, HSPBAP1, PIGM, LIF, IL17B, METAP1, MIR187, CHLSN, BDH1,
CD200R1L, ZNF426, PI16, BLOC1S4, TGFB1, RHBDD1, CDK17, SP7, UBAP2, KHK, CREBBP, USP7, NT5C2, ATG4C, CEP43, ANKRD35, EIF4EBP1, CEP68, SLC25A32, TXNDC2, EDARADD, GPLD1, EPHB2, CAPN10, PNRC1,
LARP1, CPD, LATS1, DEFB1, ACKR1, YPEL4, SP6, CD180, MAX, EIF2AK1, CROCCP2, DUS3L, TRAIP, PAX5, KATNAL1, RHPN1-AS1, DEPDC5, MAF, C1orf116, AP1M2, FDXR, OLMALINC, NMUR1, SNAP23, ZNFX1,
LDHB, MSANTD4, HNF1A, DHX9, C2CD3, KCNK3, PFKM, GPR107, DYNC1LI1, TP53INP2, CACNA2D3, NUP43, NIPBL, NPL, COL2A1, FNDC1, MOV10L1, CSPG4, LAMC3, TNFAIP1, RPAP1, CHST15, BAD, VSX1, HINT1,
SPTBN1, EFHC2, STPG4, SPACA7, HSP90AB1, PSTPIP2, ARIH1, ACP5, ID1, BICDL1, GNL2, BLTP3B, FXN, C21orf58, ALDH8A1, MATCAP2, AZIN2, GHSR, JAM3, AGFG2, PRR13, STK11, TTC39A, NUP62CL, ABCC5,
MAP3K3, EREG, SLC6A19, PCDH1, IBA57, INCENP, DEFB115, DPYSL2, FIGNL2, SLC23A3, OAZ2, DAB2IP, EXOC6, FBRSL1, CCP110, RPH3AL, HHAT, CLIC4, TNIK, GCNT1, TYK2, CDC37, KLF1, POLR3GL, GNB5,
TRAK1, DDX19A, JAG2, NTN1, CXXC5, SHOC1, ACKR5, RERGL, WNT4, CERS6, DNM2, IFIT1B, NUDT5, ANGPT4, SMIM12, ERMN, PPM1E, ACOT11, NRROS, USP50, PDIA5, TTLL7, CALM2, DYRK1A, TBCC,
ARHGEF18, C1orf159, MAD2L1BP, RARRES1, IRF2BPL, CMBL, SORD, GPX4, HSPD1, CPT1A, KCNB1, KMT2B, TGFA, UNC5B, DNAJB3P, CTSE, OPN1LW, CYTL1, NCOA7, PLEK2, ZFAT, TOP3A, SLC1A4, RAI1, NCOR2,
RGS12, EFCAB8, ZNF703, SH2D3C, RNASEH2A, POU2F3, DHX35, TSPAN14, BCAR3, MIR548D1, RFC2, HYPK, UFSP1, THEM6, CMTR1, ACSS2, LINC01565, BAHCC1, PRPF18, IL10RA, NEU2, EFHD2, ZFTRAF1, IL16, MYMK,
CMTM5, BCCIP, NUP133, RAB14, HDGF, SLC25A37, TRIM48, CLLU1, EMC9, UGT1A6, NCF4, TMCC2, NEK8, NR3C1, SEPTIN9, SERHL, SLC48A1, SLC12A7, RBM34, CEACAM18, TOP1MT, PDIA4, HIPK1, VPS37B, LIMD2,
B9D2, EFR3B, SENP7, ASCC2, ITPR1, GGT3P, CACNG2, CCR5, RANBP3, NEDD4L, ZNF616, SPN, VWA7, SMAD1, ATF4, MIR133A2, COL1A1, S1PR2, MLLT11, DDR1, LINC02249, AKR1C6P, SLC9A5, SLC24A2, DDC,
R3HCC1L, NRXN2, ADAMTS14, MTRF1L, CERT1, ST3GAL4, AK2, NDRG3, ZNF829, GSTO2, PLAGL1, LOC100128239, SPTLC2, FBXO11, OR51M1, LHX2, AHI1-DT, HOOK2, DNAH1, LRRN2, AHDC1, SH3TC2, SMARCD2, AP5S1, GOLGA7B,
DAP3, DIAPH1, GSN, CTNNBL1, RAB5C, PSEN2, TRPA1, CCDC60, SMAD3, SDK1, EMX2OS, RAP1GAP2, LIMS1, RHOF, MEGF11, USP46, PRNT, FOXO1, VWA8, FAHD1, ANGPT1, PEX5, NRTN, RYR1, SLC22A8,
TNPO1, TMPRSS6, ZNF628, OBI1, HNMT, RTN2, SLC7A1, RAB32, PDIA2, MSX1, PDE1C, CASP2, COG2, PRR5, FGF23, POLR3B, KCNA3, RPL19P12, WDR13, ARMH1, SNX10, KLF10, PDCD6IP, ZFPM1, RNASE6,
TRIM63, CD38, HEATR1, WDR74, ALKBH1, ACSL6, TMC5, TST, UNK, DLC1, ALDH5A1, DDIT4, SQOR, GNA15, ITGB7, SNX3, TTC39B, AGMO, SLC26A3, ABCA4, PHF21A, PJA2, NSFL1C, FIG4, CTC1,
LHPP, SPATA9, ACSBG1, CAMTA1, PECAM1, EMILIN1, MIR760, TPH1, SKIC8, CCR8, MYG1, WDFY3, ZBTB5, LINC02880, MAP1B, KCTD16, TMEM35A, HERC1, ABL2, ZNF560, PIGG, TMEM40, ST3GAL2, OR2W3, FPR3,
MTHFD1L, B4GALT6, SLCO3A1, S100A6, CD302, CLCN6, THADA, RGS6, LINC02870, TTTY18, TPM1, GALNS, TUT1, UXS1, RNF144A, CCDC88C, PPCS, RAPGEF6, TMEM101, NTPCR, PREX2, TOMM20, SOX7, RPL13A, SPTBN4,
TNPO2, CDKL1, PWP1, STXBP2, KMT5C, ELP2, ARL8B, ARL3, ABTB2, RALGAPA2, PIK3C2B, SLC24A3, ZMAT4, CRLF3, ZNF542P, TIGD4, RAPGEF5, ZBTB48, MACF1, TNRC6C, SNRNP70, DCLK2, RASSF2, MMP14, CDC42EP4,
GNPAT, MGAT4A, CPN2, RMDN3, TCF3, ZNRF1, SYTL3, FRAT1, NFAM1, ATP6V1E1, SSNA1, CPEB4, PDE9A, SOBP, TMEM140, TK2, HPSE2, LMX1A, SPRYD7, USP10, PWWP2B, SRRM1, TARS2, GUCY2EP, TCEAL9,
ZDHHC19, TBX15, SDHB, CYLD, C5AR1, ARHGAP12, PIK3R2, CKB, STAU2, IFITM5, FTH1, DPF1, LUZP1, UBTD1, EIF1, RPS6KA1, TONSL, PGAP2, CBR4, TRARG1, AFF3, TLCD4, TMEM181, CD200R1, SH3GL1,
WIPF2, TMEM139, RNF220, PIK3CD, ITGAM, LBP, LINC02902, SP110, SYPL1, MTMR12, ARHGAP39, TMEM151A, NUDT14, ADRA2A, SERP2, DSCAML1, NEUROD2, TANC2, COX7A1, NSMAF, ICA1L, RSAD2, MADD, HECW2, STXBP5,
CYP3A43, SGCG, AIP, NUDT21, LCLAT1, ZNF219, PPM1A, PKLR, ANAPC2, ANXA3, TRIM46, RMND1, MAGI3, S1PR5, GOLGA8CP, HBD, KRT1, GNPDA2, NAPRT, POPDC2, COL9A1, TMCO4, PWP2, CYP51A1, GRTP1,
TMEM68, SPATC1L, KCNQ4, LOX, FLI1, B4GALNT4, NPSR1, GALNT15, GRIK1, NEURL2, FSAF1, SLC25A42, VWF, DTNB, ACSS1, COQ7, HAGH, NTM, CDKN2D, MED15, PDE6B, ARV1, CLEC16A, SLC17A5, MIR590,
CD36, MTMR3, MRPS23, TMEM270, INTS2, CELF4, CNTNAP2, TUBB1, STRADA, ARID1A, SPEN, HIVEP3, GTF2IRD2B, KLHL24, LACTB, ZYX, SEMA4B, KCNJ1, DNAJB6, IMPA2, USP18, PXN, POLR2E, NDUFS2, SEC14L2,
CEP295, LOC402644, CHORDC1, PIK3AP1, TTYH3, VRK1, EGFL8, VIT, DCPS, ADCY4, SKAP1, BCKDK, APH1A, KIF1A, PPA2, EPM2AIP1, CNST, DRD5, MFF, MAN2A2, UCN3, PUM1, SPMIP2, PANK2, ATP8B1,
SV2A, SCOC, GRB2, FRRS1L, NECTIN1, DCAF7, PIGR, GDF3, FUT8, TBC1D22A, ABHD16A, STX7, ASAH1, EEFSEC, SBK1, GALNT6, C1GALT1, PGPEP1, CCNG1, RAD51, VILL, CRP, LINC00523, ANPEP, TMEM255A,
PPP1R15A, SLAMF6, H2BC26, CIT, GUCD1, TTPAL, CCDC186, ZCWPW1, OR51B5, TSEN54, SNN, USP40, POLR2B, ZBTB18, CRYBA4, LRRC7, AFG3L2, GAL, ARL5A, PACSIN2, CCDC57, NDUFAF6, ARRDC4, LRRC27, RUNX1,
SACK1A, GTF3C5, UBALD2, PRDM4, ARHGEF12, TNRC6B, ICA1, TMEM198, WBP4, CLK3, ANKRD36, ERMAP, SLX9, ASS1, RNF167, UCK2, RPS9, AREL1, RAPGEF1, FHDC1, CHRNA9, PRMT1, RAB3D, LRRC17, ADAM19,
CFAP418, ATP6V0A2, ADAM11, DHRS1, AMHR2, HPCAL1, CPXM1, SPATA3, CACNA1I, PRDM11, GABBR2, CCDC162P, C10orf71, ANXA4, ZNF697, C1QTNF9, TXNRD2, ANAPC16, CARMIL1, EIF5, PTPRS, CMAHP, USP9X, USP15, SLC2A7,
TMEM120B, MYL4, SLC6A4, SIGLEC12, UNC5A, PTPRB, DENND1A, KCNK1, VPS45, XPO6, ZSCAN32, FRMD4A, CYP3A5, CHST2, NRG3, POLM, SLC39A8, FKBP10, EFCAB5, LMNA, CEP70, MMP27, NSD3, YWHAQ, RYR2,
KIF3B, LOC389705, LSG1, HOXB3, NCLN, CCL18, TXN2, CSTPP1, RAMP1, ZSWIM7, AKT1, AFF4, MAPKAPK5-AS1, UGT1A5, SH2B3, ANP32B, ARHGDIG, SDC3, EPHX3, NDUFA10, OSBPL9, SLC17A9, PCNT, CLN8, GRHL2,
AKNA, WDR1, SCUBE1, ANTXR2, KALRN, HS3ST3A1, GMPPA, LRTM1, POMK, APOA1, HSD17B6, RARA, PLCB3, GRM4, EVPL, MIR371A, GPR132, UBLCP1, PTPN14, C19orf53, ERC1, PHTF2, DYDC2, STK3, PRDX5,
AKAP1, PHF2, TMEM107, SSBP3, FOS, ODC1, GUCA1B, PPFIA4, AMOTL1, CDC42SE1, OR10V1, CCDC126, TSPY4, PRKRIP1, NR2F2, NDUFV1, ITGB1, MYLK, UBE3B, ACIN1, TMED10, MDGA2, POU6F2, FOXL1, INPP5A,
LOC100049716, SOAT2, SVIL, GRAMD1A, GBX1, QTMAN, DIPK1A, UBL5, RPRD2, MOV10, KIT, C9orf43, SAYSD1, CAPZA3, OR2T8, RNF187, EPB41, BLMH, BCAS2, CLCN4, SEMA6C, TRIM58, TCEA2, SRRM4, BPESC1,
NFYC, PRMT2IP, FMN1, SELENOP, PRDX2, LOC90784, KCTD20, ZNF317, RXRA, STX8, COMMD1, SLC9C2, PXDC1, DEF8, LAT2, MATCAP1, C4orf36, TPK1, RABGGTB, ALLC, HYOU1, CD248, PLCL2, DCLRE1B, TFB2M,
AK1, ATP8B2, CLDN23, AKAP13, MACC1, KLHL3, SMAP2, NOTCH1, FAM111A, CCDC180, MIR135A1, SKI, CCR4, USP25, IL10, IL18R1, HCFC2, SCNN1B, RAP1A, TMEM106A, SMIM3, PRXL2A, FOSL2, TFDP2, EGLN1,
RFX2, PLCB2, IFT172, MARK3, TRPM1, RAI14, BIRC3, DISP2, HRH2, ACKR2, HMBS, GOLPH3L, KAT2B, ENO3, MAP10, SELE, DDOST, MRAP2, DEGS1, PLEKHM3, TBC1D15, SEC23IP, POLR1D, WEE1, ZFYVE28,
VAMP8, AGK, TMEM54, CEP162, GPR141, HACD1, NALCN, LRRC10, PRSS12, MCHR1, PIK3R5, PLD3, TUBGCP3, RTN1, ABCC4, CTCF, ELOVL3, LPP, TMBIM6, TARBP1, CD84, UBR3, CPB1, RAB31, UBAC2,
MCMBP, C9, SMG5, IQSEC1, NAPEPLD, CMIP, CTSC, TRAFD1, PAQR7, ZSCAN22, LURAP1L, ZFP36, CMA1, CDT1, DND1, DPY19L1, PAN3, ITGA4, C4orf50, LZTFL1, MAN1C1, EPC1, KMT2A, ELOVL5, SIDT1,
DPH5, CPQ, LOC91450, PNMT, SIRT2, OR52A1, LAPTM5, DHCR24, CACNA2D4, OXTR, SCGB1A1, TCP11L2, EVI5, ZDHHC17, TIAM2, NEURL1B, SLC38A12, PSD, SYT2, SNAR-E, MICALL2, MYH15, ZFP36L2, INTS6L, OBSCN,
RPRD1A, LNX2, TENT4A, R3HDM4, ST6GALNAC3, CDK15, HNRNPH2, FXYD5, LARGE1, IFNAR1, B3GAT3, CHAMP1, DISC1, AKAP5, MGLL, EPS15L1, PSME2, FCN3, RAPGEFL1, FBXW2, BCR, C1orf54, ANGPTL8, ZRSR2P1, PLEKHA4,
INSL6, ADGRG5, RALGAPB, LNPEP, LAPTM4A, GAD1, CHPT1, CCNH, MCFD2, PRXL2B, NSMCE2, DNAJC6, PTAFR, H2AC6, GALNT7, GRK7, VAV3, PDE4DIP, NHLRC4, AK8, SGK1, P2RY14, RRP1, SLC35A4, APOLD1,
PIP5K1C, HDAC8, C7orf25, CUEDC1, MEF2D, LY86, KCNG3, NOL4L, PDZD8, AJAP1, RUNX3, KBTBD12, GYPC, PSENEN, LRRC8C, LOC653653, CHIT1, COL5A1, P2RX6, GRWD1, DPP6, C4orf46, PDK1, TGFBR1, PDXDC1,
GLP1R, POU2F2, KEAP1, KCNN3, ST18, SNX11, PINX1, UBE2D3, CLCN3, RRAGC, SLC27A5, CHID1, BAGE, PODNL1, LCP1, ANXA11, MED13L, KLF3, H1-3, TAF1, CEP131, ZNF580, RGS13, ECE1, BICD1,
RALGPS1, ZNF91, FZD1, MYEOV, CKLF, NSMCE1, CSF3R, AMD1, CADM2, STAT5A, PLEKHG3, PCYT1A, DYNLL2, EHD1, TSGA10, MRM1, PITPNM1, PLXNA1, COMMD7, ADAMTSL4, URB2, DNASE1, FHL2, FZR1, FHOD3,
POTEA, SRC, MAP3K21, GNB1, CCNF, HELT, ACRBP, DUSP3, IRAG1, GFOD1, HTRA3, SPINT1, ALAS1, NUP210, CENPF, FDX2, NFIX, HTT, RINL, NONO, ZNF740, RNF217, ODAD3, SPMIP8, TMEM233,
JPH3, MYH10, PRKN, CRYM, TBCK, H4C8, HERPUD2, LEPR, NINL, RACGAP1, GPR137, TBC1D8, ADAM21P1, ROBO4, RAB27B, PRKAG2, ROS1, H4C4, H4C5, ARF4, FNDC5, INPP5F, MBP, ZSWIM6, NEU3,
ATP13A2, GPM6B, GOLPH3, DAG1, FOXP3, SYNC, POC1A, TTLL11, MAPKBP1, RPS15, GMDS, LYST, NEMP2, SLC22A20P, SMARCC1, CLDN14, MAIP1, USP2, RAPGEF3, PSMC6, TRIM24, TIGAR, ASB3, STEAP3, FER,
IFIT2, PPHLN1, SLC16A1, GPR146, ANKEF1, SUN1, LDB1, TRMT1, SLX4IP, SYNDIG1, GLUL, RNF24, MRPL4, CD48, PNPLA6, HSCB, IL3, H2AC20, PGAM2, RUNX1T1, TMEM14C, IRAK4, TEC, ZSWIM4, LCOR,
SCARF2, DSTYK, CXCL8, DHX32, WASF3, ARHGEF37, DAPK1, PDLIM1, MINK1, LOC494141, OPA3, SLC36A1, CIDEB, SLC1A7, RNASE4, PSMF1, RTF2, GRAMD1C, TRERF1, LRP1, ENG, ITGB2, CYSLTR2, PRCP, IZUMO4,
UPP2, PRKAB1, ITGB5, FIGNL1, PTMA, CRLS1, ABCC8, ACTN3, SRGAP3, WRNIP1, SLC28A3, FOXF1, RCC2, WDHD1, BMP2K, REST, CDK8, ZNF148, CA8, ACSM4, OR6N2, MMP8, KHDRBS1, PTPRD, BRPF3,
SWT1, TESC, CHD2, PID1, RTN4, RANBP9, MICU2, TRIP13, SELENOS, GP1BA, RPL32, PDZK1IP1, C14orf93, PDZD2, EPAS1, E2F3, WDR81, PTPRJ, NKX2-2, RIPOR3, FOXN1, YWHAE, PYGL, IL1R1, RAPGEF4,
GAN, CREB3L1, HPSE, UST, SLC39A13, NME7, EHMT1, IL1R2, IRAK2, NOC4L, ATG4D, PRDM7, GCDH, MIR9-1HG, EIF3G, ZNF107, DCTN4, F2R, AHI1, SCARNA16, PLAAT3, CLGN, TTC33, OTUB1, PREX1,
NEDD4, RNF216, SPRR2A, CDC5L, IPO8, RIC3, FAM216A, DEPTOR, NRP1, PKD1L2, BRD3, ANK3, STXBP6, RASGEF1C, EEF2K, WIPI1, VKORC1L1, SCNM1, SFXN1, ARHGAP26, IER5, KNL1, KIF26A, MAML3, UBE2QL1,
ESYT2, CALCRL, ASIC4, B3GNT3, LRRC32, SPDEF, EGFL7, GTF2A2, TCEA3, P4HA2, MYORG, ARRDC2, COL27A1, RALGDS, HNF4A, IFNB1, FBXO48, EXOC3L1, RSU1, RAD51B, ADIPOR2, DCBLD2, ARHGEF6, ZNRF2, SYNE2,
SMOX, FSTL4, TINAGL1, TMEM132B, ADGRE1, ERICH6, TAL1, PISD, C1orf198, NLGN1, ATXN7L1, DCAKD, SNORD7, EHBP1L1, HORMAD1, ADD2, ANK1, RHAG, CAMK2G, LINC02915, JUNB, PTK2B, USP20, MED12, NUP160
